sqa
Drosophila melanogaster, FlyEnrichr library GO Molecular Function 2018

Set type: genes annotated to a Gene Ontology molecular function

Genes (17):
Adk1 Bub1 CG12016 CG1227 CG3008 CG34384 CG5828 CG7328 CG8414 Coq8 Ipk1 Pdk Pi4KIIIalpha RIOK1 RIOK2 tkv Tlk
